GO term: generation of neurons
Species: Bos taurus
Database: Gene Ontology annotations
Description: The process in which nerve cells are generated. This includes the production of neuroblasts and their differentiation into neurons.
Identifier: GO:0048699
Synonyms: neuron generation
Parent terms: is a neurogenesis
Child terms with annotated genes: neuron migration (42); neuroblast proliferation (7); neuroblast differentiation (1); forebrain generation of neurons (19); neuron differentiation (484)
Aspect: biological process
Further genes annotated only to more specific terms: 514
Evidence codes: IEA electronic annotation

Genes annotated directly: involved in, IEA (7):
FGFR1, GSX2, PALS1, PTF1A, SIX1, SIX4, THOC2
